# PRDM8 (PR/SET domain 8)

Organism: Homo sapiens
Source: ChEA3 tissue library, lung
Content: genes co-expressed with the factor in samples of this tissue

Co-expressed genes (300):
PAMR1 ANTXR2 NCS1 TAC3 CHN1 ARSJ PCOLCE INSYN2B IGFBPL1 PGA5 DBN1 PCBP4 CEND1 CHRNA1 SEPTIN11 DRP2 FKBP10 CLMP RNF112 PLOD3 GLT8D2 LRRC17 MAP1A MCC RASL11B
COL13A1 ECM1 SALL1 TSHZ3 CAV3 VWCE NEUROG2 FAP FBXO10 MAN2A1 ULBP3 RIN1 LOXL1 ACTN3 PRSS12 PCDHGA7 PCDHGB3 EVA1B HSPA12A HAPLN4 SCG2 P3H1 NCDN MMP2 TNFRSF10D
ITGA7 NT5E SGCD ZCCHC24 FJX1 PLOD1 AFAP1 TMEM158 ARSB NTF3 GPSM1 RBFOX2 WNT16 PHLDA1 RHBDF1 CSRP2 EBF3 P3H3 EFEMP2 WNT5A GPR176 KCNK2 SNPH AMPH AC009014.3
FRMD6 RTL8C GRIK2 TRIM62 MAP4K4 TRAM2 SEC24D FRMPD4 GPX8 FBXL7 RAB11FIP5 LAYN SEC13 EMILIN1 DDR2 TCEAL7 P4HA2 ZNF106 PFKM CD248 CUL7 SLC25A22 HTRA1 NNAT DSEL
TMTC1 PGM3 PCDHGB5 PXDN SCYL1 MAGED1 ANXA6 KCNF1 RELL1 PCDHGC5 APBA2 FOXD1 SNAI2 TMEM263 HARS1 SEC31A TMEM35A VAT1L RBM24 ZMAT3 CLEC11A WFIKKN2 DUSP14 LPAR1 SHD
OSBPL3 SACS CDKN1A SNCAIP PCDHGB4 ATP6V1G2 CCN4 GTF3C1 ALDH18A1 MGAT5 ANO4 SGCB KLHL40 TPM2 SPATS2L SEC61A1 PCDHGA11 TSLIG3A NES COPG1 MTRNR2L4 DRAP1 DKK3 KRTAP4-2 FHOD3
ADAMTS7 HOXB4 INSRR PCDHGA3 CHPF2 CHRNA3 ZFP69B ALDH1L2 GPR161 COL6A1 FAM114A1 CTB-50L17.10 SYDE1 FBN1 FDX1P1 SNCB CERCAM LGALS1 EIF2AK4 MRC2 RGMB CKAP4 KCTD17 MAGED4B SMCP
MICAL1 WNT5B FST LOXL2 SEMA6D ZDHHC22 PHC2 GYS1 PCDHGB1 PCDHGC3 CNIH2 KIRREL1 FOXL1 COL6A2 PFN2 LTBP1 VEGFC LINC02693 SH3PXD2A DPYSL4 CLIP3 GAMT PARVA SZRD1 TWF2
MFGE8 TRAK2 MCHR1 SCARF2 KAZALD1 AC007919.18 DLG4 MXRA8 PTK7 NAP1L5 RCN1P2 SERPINH1 ASIC1 ZNF668 TSPAN5 B3GALT2 KCNIP3 SEMA6B ARHGEF25 DDB1 IP6K3 SLC39A7 COPZ2 PDLIM7 ANGPTL2
CTHRC1 AKT1 MARVELD1 MAPK7 CSDC2 TUBB6 EID1 SRPX2 PRRX2 GPRIN1 KCNK12 SPMAP2 HOMER3 CUZD1 GALNT5 KLHL17 CCDC85B KRTAP4-4 OLFML3 YKT6 FRZB DNAJB5 MRPL50P2 CAP2 NPTX1
POFUT2 CALU PPP2R5B PLPPR2 PPIB DACT1 AL513122.1 ATAD3A INSC SEMA5B CHAC1 E2F7 PPP1R18 LDB1 NTRK1 EVI5L ADAM19 MAP6D1 KRTAP9-2 PPP2R1B COPA ACTC1 SLC36A1 PDZRN3 COL12A1
PCDHGA9 HS6ST1 CRACD INHBE FIBCD1 PCDHGB2 BIVM-ERCC5 TWSG1 C6orf120 CORO2B CNRIP1 SRM PCDHGA4 ADGRA2 PDE5A KLHL41 SMARCB1 ASS1 LAMB1 TMEM240 TRIM3 FSCN1 SIX4 DDOST FKBP7
